Set: TG(20:2n6/18:4(6Z,9Z,12Z,15Z)/18:4(6Z,9Z,12Z,15Z))
Species: Homo sapiens
Database: Harmonizome dataset HMDB Metabolites of Enzymes
Link: http://www.hmdb.ca/metabolites/HMDB53583
Set type: metabolite
Association: protein-metabolite associations by manual literature curation
Measurement: association by literature curation

Genes (34):
APOA1 APOA4 APOA5 APOB APOC3 APOE CD36 CEL CES1 CETP CPT1A CPT1B CPT2 DGAT1 DGAT2 LIPA LIPC LIPE LIPF LIPG LPL MGLL MOGAT1 MOGAT2 MOGAT3
MTTP P4HB PLB1 PNLIP PNLIPRP1 PNLIPRP2 PNPLA3 PNPLA4 SLC27A1
